competitive fitness: decreased (part 18 of 27)
Saccharomyces cerevisiae S288C, Saccharomyces Genome Database phenotype annotations

The ability of a mutant strain to grow or survive under conditions of direct competition with wild type or other mutants.

Child terms with annotated genes: competitive fitness: decreased (ethanol) (1102); competitive fitness: decreased (nystatin) (126); competitive fitness: decreased (sodium chloride) (94); competitive fitness: decreased (galactose) (20); competitive fitness: decreased (glucitol) (15)

Genes whose perturbation gives this phenotype, continued:
- RPS0B: null, competitive growth, minimal medium, Relative fitness score: 0.874 PMID:18622397; null, homozygous diploid, competitive growth, YPD PMID:23103169; null, homozygous diploid, competitive growth, rich medium (YPD) w/6% ethanol (ETH) PMID:23103169; 2 more
- RPS10A: null, heterozygous diploid, competitive growth, YPD, Relative fitness score: 0.917 PMID:15716499; null, homozygous diploid, competitive growth, YPD, Relative fitness score: 0.879 PMID:15716499; null, homozygous diploid, competitive growth, YPD PMID:23103169; 3 more
- RPS10B: null, heterozygous diploid, competitive growth, YPD, Relative fitness score: 0.96 PMID:15716499; null, homozygous diploid, competitive growth, YPD, Relative fitness score: 0.89 PMID:15716499; null, homozygous diploid, competitive growth, YPD (16 h) PMID:16738548; 5 more
- RPS11A: null, heterozygous diploid, competitive growth, YPD, Relative fitness score: 0.939 PMID:15716499; null, homozygous diploid, competitive growth, YPD, Relative fitness score: 0.906 PMID:15716499; null, competitive growth, minimal medium, Relative fitness score: 0.833 PMID:18622397; 5 more
- RPS11B: null, heterozygous diploid, competitive growth, YPD, Relative fitness score: 0.973 PMID:15716499; null, homozygous diploid, competitive growth, YPD, Relative fitness score: 0.863 PMID:15716499; null, homozygous diploid, competitive growth, YPD (16 h) PMID:16738548; 5 more
- RPS12: null, homozygous diploid, competitive growth, YPD PMID:23103169; null, homozygous diploid, competitive growth, rich medium (YPD) w/6% ethanol (ETH) PMID:23103169; null, homozygous diploid, competitive growth, synthetic complete medium (SC) PMID:23103169
- RPS13: null, heterozygous diploid, competitive growth, YPD, Relative fitness score: 0.893 PMID:15716499
- RPS14A: null, homozygous diploid, competitive growth, YPD, Relative fitness score: 0.908 PMID:15716499; null, homozygous diploid, competitive growth, YPD (16 h) PMID:16738548; null, competitive growth, minimal medium, Relative fitness score: 0.87 PMID:18622397; 4 more
- RPS15: null, heterozygous diploid, competitive growth, YPD, Relative fitness score: 0.843 PMID:15716499
- RPS16A: null, heterozygous diploid, competitive growth, YPD, Relative fitness score: 0.925 PMID:15716499; null, homozygous diploid, competitive growth, YPD, Relative fitness score: 0.853 PMID:15716499; null, homozygous diploid, competitive growth, YPD (16 h) PMID:16738548; 5 more
- RPS16B: null, competitive growth, minimal medium, Relative fitness score: 0.779 PMID:18622397; null, homozygous diploid, competitive growth, YPD PMID:23103169; null, homozygous diploid, competitive growth, rich medium (YPD) w/6% ethanol (ETH) PMID:23103169; 2 more
- RPS17A: null, heterozygous diploid, competitive growth, YPD, Relative fitness score: 0.962 PMID:15716499; null, homozygous diploid, competitive growth, YPD, Relative fitness score: 0.864 PMID:15716499; null, homozygous diploid, competitive growth, YPD PMID:23103169; 4 more
- RPS17B: null, homozygous diploid, competitive growth, YPD, Relative fitness score: 0.895 PMID:15716499; null, homozygous diploid, competitive growth, YPD (16 h) PMID:16738548; null, competitive growth, minimal medium, Relative fitness score: 0.921 PMID:18622397; 3 more
- RPS18A: null, heterozygous diploid, competitive growth, YPD, Relative fitness score: 0.944 PMID:15716499; null, homozygous diploid, competitive growth, YPD, Relative fitness score: 0.855 PMID:15716499; null, homozygous diploid, competitive growth, YPD PMID:23103169; 3 more
- RPS18B: null, homozygous diploid, competitive growth, YPD, Relative fitness score: 0.861 PMID:15716499; null, homozygous diploid, competitive growth, YPD (16 h) PMID:16738548; null, competitive growth, minimal medium, Relative fitness score: 0.82 PMID:18622397; 4 more
- RPS19A: null, heterozygous diploid, competitive growth, YPD, Relative fitness score: 0.951 PMID:15716499; null, homozygous diploid, competitive growth, YPD, Relative fitness score: 0.866 PMID:15716499; null, homozygous diploid, competitive growth, YPD (16 h) PMID:16738548; 4 more
- RPS19B: null, competitive growth, minimal medium, Relative fitness score: 0.67 PMID:18622397
- RPS1A: null, heterozygous diploid, competitive growth, YPD, Relative fitness score: 0.976 PMID:15716499; null, homozygous diploid, competitive growth, YPD, Relative fitness score: 0.917 PMID:15716499; null, homozygous diploid, competitive growth, YPD (16 h) PMID:16738548; 5 more
- RPS1B: null, heterozygous diploid, competitive growth, YPD, Relative fitness score: 0.937 PMID:15716499; null, homozygous diploid, competitive growth, YPD, Relative fitness score: 0.827 PMID:15716499; null, competitive growth, minimal medium, Relative fitness score: 0.649 PMID:18622397; 5 more
- RPS2: null, heterozygous diploid, competitive growth, YPD, Relative fitness score: 0.942 PMID:15716499; reduction of function, competitive growth, minimal medium, Relative fitness score: 0.891 PMID:18622397
- RPS20: null, heterozygous diploid, competitive growth, YPD, Relative fitness score: 0.907 PMID:15716499; reduction of function, competitive growth, minimal medium, Relative fitness score: 0.947 PMID:18622397
- RPS21A (40S ribosomal protein eS21 RPS21A): null, homozygous diploid, competitive growth, YPD, Relative fitness score: 0.847 PMID:15716499; null, homozygous diploid, competitive growth, YPD (16 h) PMID:16738548; null, competitive growth, minimal medium, Relative fitness score: 0.848 PMID:18622397; 4 more
- RPS21B: null, heterozygous diploid, competitive growth, YPD, Relative fitness score: 0.934 PMID:15716499; null, homozygous diploid, competitive growth, YPD, Relative fitness score: 0.839 PMID:15716499; null, homozygous diploid, competitive growth, YPD (16 h) PMID:16738548; 5 more
- RPS22A: null, competitive growth, minimal medium, Relative fitness score: 0.994 PMID:18622397
- RPS22B: null, competitive growth, minimal medium, Relative fitness score: 0.948 PMID:18622397; null, homozygous diploid, competitive growth, synthetic complete medium (SC) PMID:23103169; null, homozygous diploid, competitive growth, synthetic oak exudate medium (OAK) PMID:23103169
- RPS23A: null, heterozygous diploid, competitive growth, YPD, Relative fitness score: 0.959 PMID:15716499; null, homozygous diploid, competitive growth, YPD, Relative fitness score: 0.871 PMID:15716499; null, homozygous diploid, competitive growth, YPD (16 h) PMID:16738548; 5 more
- RPS23B: null, heterozygous diploid, competitive growth, YPD, Relative fitness score: 0.92 PMID:15716499; null, homozygous diploid, competitive growth, YPD, Relative fitness score: 0.802 PMID:15716499; null, competitive growth, minimal medium, Relative fitness score: 0.945 PMID:18622397
- RPS24A: null, heterozygous diploid, competitive growth, YPD, Relative fitness score: 0.904 PMID:15716499; null, homozygous diploid, competitive growth, YPD, Relative fitness score: 0.874 PMID:15716499; null, competitive growth, minimal medium, Relative fitness score: 0.799 PMID:18622397; 5 more
- RPS24B: null, homozygous diploid, competitive growth, YPD, Relative fitness score: 0.952 PMID:15716499; null, homozygous diploid, competitive growth, YPD PMID:23103169; null, homozygous diploid, competitive growth, synthetic complete medium (SC) PMID:23103169
- RPS25A: null, homozygous diploid, competitive growth, YPD, Relative fitness score: 0.945 PMID:15716499; null, homozygous diploid, competitive growth, YPD (16 h) PMID:16738548; null, competitive growth, minimal medium, Relative fitness score: 0.868 PMID:18622397; 4 more
- RPS25B: null, competitive growth, minimal medium, Relative fitness score: 0.971 PMID:18622397
- RPS26B: null, homozygous diploid, competitive growth, YPD, Relative fitness score: 0.942 PMID:15716499; null, competitive growth, minimal medium, Relative fitness score: 0.893 PMID:18622397; overexpression, competitive growth, decreased abundance within the barFLEX overexpression collection arrayed after 20 generations of poo PMID:23050238; 2 more
- RPS27B: null, heterozygous diploid, competitive growth, YPD, Relative fitness score: 0.905 PMID:15716499; null, homozygous diploid, competitive growth, YPD, Relative fitness score: 0.777 PMID:15716499; null, competitive growth, minimal medium, Relative fitness score: 0.635 PMID:18622397
- RPS28A: null, homozygous diploid, competitive growth, YPD, Relative fitness score: 0.941 PMID:15716499; null, homozygous diploid, competitive growth, YPD (16 h) PMID:16738548; null, competitive growth, minimal medium, Relative fitness score: 0.987 PMID:18622397; 1 more
- RPS28B: null, homozygous diploid, competitive growth, YPD, Relative fitness score: 0.887 PMID:15716499; null, homozygous diploid, competitive growth, YPD (16 h) PMID:16738548; null, competitive growth, minimal medium, Relative fitness score: 0.854 PMID:18622397; 4 more
- RPS29A: null, heterozygous diploid, competitive growth, YPD, Relative fitness score: 0.965 PMID:15716499; null, homozygous diploid, competitive growth, YPD, Relative fitness score: 0.876 PMID:15716499; null, homozygous diploid, competitive growth, YPD (16 h) PMID:16738548; 4 more
- RPS29B (40S ribosomal protein uS14 RPS29B): null, heterozygous diploid, competitive growth, YPD, Relative fitness score: 0.926 PMID:15716499; null, homozygous diploid, competitive growth, YPD, Relative fitness score: 0.809 PMID:15716499; null, homozygous diploid, competitive growth, YPD (16 h) PMID:16738548; 3 more
- RPS3: null, heterozygous diploid, competitive growth, YPD, Relative fitness score: 0.95 PMID:15716499
- RPS30A: null, heterozygous diploid, competitive growth, YPD, Relative fitness score: 0.959 PMID:15716499; null, homozygous diploid, competitive growth, YPD, Relative fitness score: 0.858 PMID:15716499; null, homozygous diploid, competitive growth, YPD (16 h) PMID:16738548; 5 more
- RPS30B: null, homozygous diploid, competitive growth, YPD, Relative fitness score: 0.827 PMID:15716499; null, homozygous diploid, competitive growth, YPD (16 h) PMID:16738548; null, competitive growth, minimal medium, Relative fitness score: 0.829 PMID:18622397; 4 more
- RPS31: null, heterozygous diploid, competitive growth, YPD, Relative fitness score: 0.973 PMID:15716499; reduction of function, competitive growth, minimal medium, Relative fitness score: 0.811 PMID:18622397
- RPS4A: null, heterozygous diploid, competitive growth, YPD, Relative fitness score: 0.958 PMID:15716499; null, homozygous diploid, competitive growth, YPD, Relative fitness score: 0.834 PMID:15716499; null, homozygous diploid, competitive growth, YPD (16 h) PMID:16738548; 7 more
- RPS4B: null, heterozygous diploid, competitive growth, YPD, Relative fitness score: 0.95 PMID:15716499; null, homozygous diploid, competitive growth, YPD, Relative fitness score: 0.863 PMID:15716499; null, homozygous diploid, competitive growth, YPD (16 h) PMID:16738548; 5 more
- RPS5: null, heterozygous diploid, competitive growth, YPD, Relative fitness score: 0.846 PMID:15716499
- RPS6A: null, heterozygous diploid, competitive growth, YPD, Relative fitness score: 0.952 PMID:15716499; null, homozygous diploid, competitive growth, YPD, Relative fitness score: 0.934 PMID:15716499; null, competitive growth, minimal medium, Relative fitness score: 0.914 PMID:18622397; 5 more
- RPS6B: null, homozygous diploid, competitive growth, YPD, Relative fitness score: 0.813 PMID:15716499; null, homozygous diploid, competitive growth, YPD (16 h) PMID:16738548; null, competitive growth, minimal medium, Relative fitness score: 0.938 PMID:18622397; 4 more
- RPS7A: null, heterozygous diploid, competitive growth, YPD, Relative fitness score: 0.872 PMID:15716499; null, homozygous diploid, competitive growth, YPD, Relative fitness score: 0.853 PMID:15716499; null, homozygous diploid, competitive growth, YPD PMID:23103169; 4 more
- RPS7B: null, heterozygous diploid, competitive growth, YPD, Relative fitness score: 0.97 PMID:15716499; null, homozygous diploid, competitive growth, YPD, Relative fitness score: 0.912 PMID:15716499; null, homozygous diploid, competitive growth, YPD (16 h) PMID:16738548; 4 more
- RPS8A: null, homozygous diploid, competitive growth, YPD, Relative fitness score: 0.913 PMID:15716499; null, homozygous diploid, competitive growth, YPD (16 h) PMID:16738548; null, competitive growth, minimal medium, Relative fitness score: 0.922 PMID:18622397; 4 more
- RPS9A: null, homozygous diploid, competitive growth, synthetic oak exudate medium (OAK) PMID:23103169
- RPS9B: null, heterozygous diploid, competitive growth, YPD, Relative fitness score: 0.959 PMID:15716499; null, homozygous diploid, competitive growth, YPD, Relative fitness score: 0.871 PMID:15716499; null, competitive growth, minimal medium, Relative fitness score: 0.677 PMID:18622397; 5 more
- RPT2: reduction of function, competitive growth, minimal medium, Relative fitness score: 0.984 PMID:18622397
- RPT3: null, heterozygous diploid, competitive growth, YPD, Relative fitness score: 0.972 PMID:15716499; reduction of function, competitive growth, minimal medium, Relative fitness score: 0.989 PMID:18622397
- RPT5: reduction of function, competitive growth, minimal medium, Relative fitness score: 0.985 PMID:18622397
- RPT6 (proteasome regulatory particle base subunit RPT6): reduction of function, competitive growth, minimal medium, Relative fitness score: 0.998 PMID:18622397
- RQC1: null, competitive growth, minimal medium, Relative fitness score: 0.99 PMID:18622397; null, homozygous diploid, competitive growth, rich medium (YPD) w/6% ethanol (ETH) PMID:23103169; null, homozygous diploid, competitive growth, synthetic complete medium (SC) PMID:23103169
- RQC2 (Rqc2p): null, competitive growth, minimal medium, Relative fitness score: 0.986 PMID:18622397
- RQT4: null, competitive growth, minimal medium, Relative fitness score: 0.993 PMID:18622397
- RRB1: reduction of function, competitive growth, minimal medium, Relative fitness score: 0.936 PMID:18622397
- RRD1: null, competitive growth, minimal medium, Relative fitness score: 0.885 PMID:18622397; null, homozygous diploid, competitive growth, glycerol medium (YPG) PMID:23103169
- RRD2: null, competitive growth, minimal medium, Relative fitness score: 0.891 PMID:18622397; null, homozygous diploid, competitive growth, YPD PMID:23103169; null, homozygous diploid, competitive growth, glycerol medium (YPG) PMID:23103169; 1 more
- RRF1: null, homozygous diploid, competitive growth, YPD, Relative fitness score: 0.815 PMID:15716499; null, homozygous diploid, competitive growth, YPD PMID:23103169; null, homozygous diploid, competitive growth, glycerol medium (YPG) PMID:23103169; 2 more
- RRG1: null, homozygous diploid, competitive growth, YPD, Relative fitness score: 0.766 PMID:15716499; null, homozygous diploid, competitive growth, YPD PMID:23103169; null, homozygous diploid, competitive growth, glycerol medium (YPG) PMID:23103169; 3 more
- RRG7: null, homozygous diploid, competitive growth, YPD, Relative fitness score: 0.895 PMID:15716499; null, homozygous diploid, competitive growth, YPD (16 h) PMID:16738548; overexpression, competitive growth, decreased abundance within the barFLEX overexpression collection arrayed after 20 generations of poo PMID:23050238
- RRG8: null, homozygous diploid, competitive growth, YPD, Relative fitness score: 0.817 PMID:15716499; null, homozygous diploid, competitive growth, YPD PMID:23103169; null, homozygous diploid, competitive growth, glycerol medium (YPG) PMID:23103169; 3 more
- RRI1: null, competitive growth, minimal medium, Relative fitness score: 0.992 PMID:18622397
- RRI2: null, competitive growth, minimal medium, Relative fitness score: 0.967 PMID:18622397; null, homozygous diploid, competitive growth, synthetic oak exudate medium (OAK) PMID:23103169
- RRM3: null, homozygous diploid, competitive growth, YPD, Relative fitness score: 0.957 PMID:15716499; null, competitive growth, minimal medium, Relative fitness score: 0.984 PMID:18622397
- RRN10: null, competitive growth, minimal medium, Relative fitness score: 0.99 PMID:18622397
- RRN11: reduction of function, competitive growth, minimal medium, Relative fitness score: 0.994 PMID:18622397
- RRN3: reduction of function, competitive growth, minimal medium, Relative fitness score: 0.996 PMID:18622397
- RRN6: reduction of function, competitive growth, minimal medium, Relative fitness score: 0.995 PMID:18622397
- RRP1: reduction of function, competitive growth, minimal medium, Relative fitness score: 0.957 PMID:18622397
- RRP12: reduction of function, competitive growth, minimal medium, Relative fitness score: 0.996 PMID:18622397
- RRP14: reduction of function, competitive growth, minimal medium, Relative fitness score: 0.988 PMID:18622397
- RRP15: reduction of function, competitive growth, minimal medium, Relative fitness score: 0.943 PMID:18622397
- RRP17: reduction of function, competitive growth, minimal medium, Relative fitness score: 0.998 PMID:18622397
- RRP3: reduction of function, competitive growth, minimal medium, Relative fitness score: 0.999 PMID:18622397
- RRP4: null, heterozygous diploid, competitive growth, YPD, Relative fitness score: 0.902 PMID:15716499
- RRP42 (exosome non-catalytic core subunit RRP42): reduction of function, competitive growth, minimal medium, Relative fitness score: 0.911 PMID:18622397
- RRP43 (exosome non-catalytic core subunit RRP43): null, heterozygous diploid, competitive growth, YPD, Relative fitness score: 0.957 PMID:15716499
- RRP46: null, heterozygous diploid, competitive growth, YPD, Relative fitness score: 0.967 PMID:15716499; reduction of function, competitive growth, minimal medium, Relative fitness score: 0.895 PMID:18622397
- RRP6: null, homozygous diploid, competitive growth, YPD, Relative fitness score: 0.827 PMID:15716499; null, competitive growth, minimal medium, Relative fitness score: 0.827 PMID:18622397; null, homozygous diploid, competitive growth, YPD PMID:23103169; 4 more
- RRP7: reduction of function, competitive growth, minimal medium, Relative fitness score: 0.999 PMID:18622397
- RRP8: null, homozygous diploid, competitive growth, YPD, Relative fitness score: 0.832 PMID:15716499; null, homozygous diploid, competitive growth, YPD (16 h) PMID:16738548; null, competitive growth, minimal medium, Relative fitness score: 0.8 PMID:18622397; 4 more
- RRP9: null, heterozygous diploid, competitive growth, YPD, Relative fitness score: 0.943 PMID:15716499
- RRS1: reduction of function, competitive growth, minimal medium, Relative fitness score: 0.857 PMID:18622397
- RRT1: null, competitive growth, minimal medium, Relative fitness score: 0.957 PMID:18622397; null, homozygous diploid, competitive growth, synthetic oak exudate medium (OAK) PMID:23103169
- RRT12: null, competitive growth, minimal medium, Relative fitness score: 0.998 PMID:18622397; null, homozygous diploid, competitive growth, glycerol medium (YPG) PMID:23103169; null, homozygous diploid, competitive growth, rich medium (YPD) w/6% ethanol (ETH) PMID:23103169; 1 more
- RRT13: null, systematic mutation set, synthetic complete medium (SC) PMID:12140549
- RRT16 (Dubious open reading frame; unlikely to encode a functional protein, based on available experimental and comparative sequence data; partially overlaps verified gene INP52; identified in a screen for mutants with decreased levels of rDNA transcription): null, competitive growth, minimal medium, Relative fitness score: 0.96 PMID:18622397; null, homozygous diploid, competitive growth, synthetic oak exudate medium (OAK) PMID:23103169
- RRT2: null, competitive growth, minimal medium, Relative fitness score: 0.957 PMID:18622397; null, homozygous diploid, competitive growth, YPD PMID:23103169; null, homozygous diploid, competitive growth, rich medium (YPD) w/6% ethanol (ETH) PMID:23103169; 2 more
- RRT5: null, systematic mutation set, synthetic medium (synthetic complete - thr medium) PMID:12140549; null, homozygous diploid, competitive growth, synthetic complete medium (SC) PMID:23103169
- RSA1: null, homozygous diploid, competitive growth, YPD, Relative fitness score: 0.81 PMID:15716499; overexpression, competitive growth, decreased abundance within the barFLEX overexpression collection arrayed after 20 generations of poo PMID:23050238; null, homozygous diploid, competitive growth, YPD PMID:23103169; 4 more
- RSA3: null, competitive growth, minimal medium, Relative fitness score: 0.94 PMID:18622397; null, homozygous diploid, competitive growth, YPD PMID:23103169; null, homozygous diploid, competitive growth, synthetic complete medium (SC) PMID:23103169; 1 more
- RSC1 (RSC subunit protein RSC1): null, homozygous diploid, competitive growth, YPD, Relative fitness score: 0.922 PMID:15716499; null, homozygous diploid, competitive growth, YPD (16 h) PMID:16738548; null, homozygous diploid, competitive growth, YPD PMID:23103169; 4 more
- RSC2: null, homozygous diploid, competitive growth, YPD, Relative fitness score: 0.899 PMID:15716499; null, competitive growth, minimal medium, Relative fitness score: 0.695 PMID:18622397; overexpression, competitive growth, decreased abundance within the barFLEX overexpression collection arrayed after 20 generations of poo PMID:23050238; 5 more
- RSC3: overexpression, competitive growth, decreased abundance within the barFLEX overexpression collection arrayed after 20 generations of poo PMID:23050238
- RSC6: null, heterozygous diploid, competitive growth, YPD, Relative fitness score: 0.975 PMID:15716499
- RSE1 (U2 snRNP complex subunit RSE1): reduction of function, competitive growth, minimal medium, Relative fitness score: 0.998 PMID:18622397
- RSF1: null, homozygous diploid, competitive growth, synthetic oak exudate medium (OAK) PMID:23103169
- RSF2: null, homozygous diploid, competitive growth, glycerol medium (YPG) PMID:23103169
- RSM18 (mitochondrial 37S ribosomal protein bS18m RSM18): null, homozygous diploid, competitive growth, YPD, Relative fitness score: 0.727 PMID:15716499; null, homozygous diploid, competitive growth, YPD (16 h) PMID:16738548; null, homozygous diploid, competitive growth, YPD PMID:23103169; 4 more
- RSM19 (mitochondrial 37S ribosomal protein uS19m RSM19): null, homozygous diploid, competitive growth, YPD, Relative fitness score: 0.88 PMID:15716499; null, homozygous diploid, competitive growth, YPD (16 h) PMID:16738548; null, homozygous diploid, competitive growth, YPD PMID:23103169; 4 more
- RSM22: null, homozygous diploid, competitive growth, YPD PMID:23103169; null, homozygous diploid, competitive growth, glycerol medium (YPG) PMID:23103169; null, homozygous diploid, competitive growth, rich medium (YPD) w/6% ethanol (ETH) PMID:23103169; 1 more
- RSM23: null, homozygous diploid, competitive growth, YPD, Relative fitness score: 0.776 PMID:15716499
- RSM24: null, homozygous diploid, competitive growth, YPD, Relative fitness score: 0.771 PMID:15716499; null, homozygous diploid, competitive growth, YPD PMID:23103169; null, homozygous diploid, competitive growth, glycerol medium (YPG) PMID:23103169; 3 more
- RSM25 (mitochondrial 37S ribosomal protein mS23 RSM25): null, homozygous diploid, competitive growth, YPD, Relative fitness score: 0.832 PMID:15716499; null, competitive growth, minimal medium, Relative fitness score: 0.989 PMID:18622397; null, homozygous diploid, competitive growth, YPD PMID:23103169; 3 more
- RSM27: null, homozygous diploid, competitive growth, YPD, Relative fitness score: 0.778 PMID:15716499; null, homozygous diploid, competitive growth, YPD PMID:23103169; null, homozygous diploid, competitive growth, glycerol medium (YPG) PMID:23103169; 3 more
- RSM28 (mitochondrial 37S ribosomal protein mS46 RSM28): null, homozygous diploid, competitive growth, YPD (16 h) PMID:16738548; null, competitive growth, minimal medium, Relative fitness score: 0.994 PMID:18622397; null, homozygous diploid, competitive growth, glycerol medium (YPG) PMID:23103169; 1 more
- RSM7: null, homozygous diploid, competitive growth, YPD, Relative fitness score: 0.858 PMID:15716499; null, homozygous diploid, competitive growth, YPD (16 h) PMID:16738548; null, homozygous diploid, competitive growth, YPD PMID:23103169; 3 more
- RSO55: null, competitive growth, minimal medium, Relative fitness score: 0.953 PMID:18622397
- RSR1: null, competitive growth, minimal medium, Relative fitness score: 0.997 PMID:18622397; null, homozygous diploid, competitive growth, synthetic oak exudate medium (OAK) PMID:23103169
- RTA1: null, homozygous diploid, competitive growth, synthetic oak exudate medium (OAK) PMID:23103169
- RTC1 (Rtc1p): null, homozygous diploid, competitive growth, YPD, Relative fitness score: 0.974 PMID:15716499; null, competitive growth, minimal medium, Relative fitness score: 0.967 PMID:18622397; null, homozygous diploid, competitive growth, YPD PMID:23103169; 3 more
- RTC2: null, competitive growth, minimal medium, Relative fitness score: 0.985 PMID:18622397
- RTC3: null, homozygous diploid, competitive growth, synthetic complete medium (SC) PMID:23103169
- RTC4: null, competitive growth, minimal medium, Relative fitness score: 0.999 PMID:18622397
- RTC5: null, competitive growth, minimal medium, Relative fitness score: 0.983 PMID:18622397
- RTC6: null, homozygous diploid, competitive growth, YPD, Relative fitness score: 0.842 PMID:15716499; null, homozygous diploid, competitive growth, YPD (16 h) PMID:16738548; null, competitive growth, minimal medium, Relative fitness score: 0.977 PMID:18622397; 4 more
- RTF1 (RNA polymerase-associated protein): null, homozygous diploid, competitive growth, YPD, Relative fitness score: 0.927 PMID:15716499; null, homozygous diploid, competitive growth, YPD (16 h) PMID:16738548; null, competitive growth, minimal medium, Relative fitness score: 0.825 PMID:18622397; 5 more
- RTG1: null, competitive growth, minimal medium, Relative fitness score: 0.987 PMID:18622397; null, homozygous diploid, competitive growth, rich medium (YPD) w/6% ethanol (ETH) PMID:23103169; null, homozygous diploid, competitive growth, synthetic complete medium (SC) PMID:23103169
- RTG2: null, systematic mutation set, synthetic medium (minimal +his/leu/ura medium) PMID:12140549; null, competitive growth, minimal medium, Relative fitness score: 0.972 PMID:18622397; null, homozygous diploid, competitive growth, rich medium (YPD) w/6% ethanol (ETH) PMID:23103169; 1 more
- RTG3: null, competitive growth, minimal medium, Relative fitness score: 0.986 PMID:18622397
- RTK1 (putative serine/threonine protein kinase RTK1): null, homozygous diploid, competitive growth, rich medium (YPD) w/6% ethanol (ETH) PMID:23103169; null, homozygous diploid, competitive growth, synthetic oak exudate medium (OAK) PMID:23103169
- RTN1: null, competitive growth, minimal medium, Relative fitness score: 0.99 PMID:18622397; null, homozygous diploid, competitive growth, conditions that mimic Phase II of a batch fermentation (equi PMID:24040173
- RTP1: reduction of function, competitive growth, minimal medium, Relative fitness score: 0.991 PMID:18622397
- RTR1: null, homozygous diploid, competitive growth, YPD, Relative fitness score: 0.874 PMID:15716499; null, homozygous diploid, competitive growth, YPD (16 h) PMID:16738548; null, competitive growth, minimal medium, Relative fitness score: 0.867 PMID:18622397; 5 more
- RTS1: null, homozygous diploid, competitive growth, YPD, Relative fitness score: 0.927 PMID:15716499; null, homozygous diploid, competitive growth, YPD (16 h) PMID:16738548; null, competitive growth, minimal medium, Relative fitness score: 0.721 PMID:18622397; 5 more
- RTS2: reduction of function, competitive growth, minimal medium, Relative fitness score: 0.940 PMID:18622397
- RTS3: null, competitive growth, minimal medium, Relative fitness score: 0.992 PMID:18622397
- RTT10: null, competitive growth, minimal medium, Relative fitness score: 0.983 PMID:18622397; null, homozygous diploid, competitive growth, glycerol medium (YPG) PMID:23103169
- RTT101 (cullin RTT101): null, homozygous diploid, competitive growth, YPD, Relative fitness score: 0.916 PMID:15716499; null, homozygous diploid, competitive growth, YPD (16 h) PMID:16738548; null, competitive growth, minimal medium, Relative fitness score: 0.893 PMID:18622397; 5 more
- RTT103: null, systematic mutation set, synthetic medium (synthetic complete - trp medium) PMID:12140549; null, competitive growth, minimal medium, Relative fitness score: 0.976 PMID:18622397; null, homozygous diploid, competitive growth, YPD PMID:23103169; 3 more
- RTT106: null, homozygous diploid, competitive growth, YPD, Relative fitness score: 0.968 PMID:15716499; null, competitive growth, minimal medium, Relative fitness score: 0.863 PMID:18622397; null, homozygous diploid, competitive growth, YPD PMID:23103169; 4 more
- RTT107: null, homozygous diploid, competitive growth, YPD, Relative fitness score: 0.928 PMID:15716499; null, homozygous diploid, competitive growth, YPD (16 h) PMID:16738548; null, competitive growth, minimal medium, Relative fitness score: 0.939 PMID:18622397; 3 more
- RTT109: null, homozygous diploid, competitive growth, YPD, Relative fitness score: 0.886 PMID:15716499; null, competitive growth, minimal medium, Relative fitness score: 0.7 PMID:18622397; null, homozygous diploid, competitive growth, YPD PMID:23103169; 4 more
- RUB1: null, homozygous diploid, competitive growth, YPD PMID:23103169
- RUD3: null, competitive growth, minimal medium, Relative fitness score: 0.96 PMID:18622397; null, homozygous diploid, competitive growth, YPD PMID:23103169; null, homozygous diploid, competitive growth, synthetic complete medium (SC) PMID:23103169; 1 more
- RUP1: null, homozygous diploid, competitive growth, synthetic oak exudate medium (OAK) PMID:23103169
- RVB2: null, heterozygous diploid, competitive growth, YPD, Relative fitness score: 0.926 PMID:15716499; reduction of function, competitive growth, minimal medium, Relative fitness score: 0.929 PMID:18622397
- RVS161: null, homozygous diploid, competitive growth, YPD, Relative fitness score: 0.815 PMID:15716499; null, homozygous diploid, competitive growth, YPD (16 h) PMID:16738548; null, competitive growth, minimal medium, Relative fitness score: 0.998 PMID:18622397; 5 more
- RVS167: null, homozygous diploid, competitive growth, YPD, Relative fitness score: 0.833 PMID:15716499; null, competitive growth, minimal medium, Relative fitness score: 0.761 PMID:18622397; null, homozygous diploid, competitive growth, YPD PMID:23103169; 4 more
